Organism: Homo sapiens
Source: DGIdb

Targets (37):
- KIT (KIT proto-oncogene, receptor tyrosine kinase): inhibitor; DTC, GuideToPharmacology
- ROCK2 (Rho associated coiled-coil containing protein kinase 2): DTC
- LATS2 (large tumor suppressor kinase 2): inhibitor; GuideToPharmacology
- MAP4K4 (mitogen-activated protein kinase kinase kinase kinase 4): DTC
- PRKACA (protein kinase cAMP-activated catalytic subunit alpha): DTC
- NTRK3 (neurotrophic receptor tyrosine kinase 3): DTC
- TAOK1 (TAO kinase 1): DTC
- ABL1 (ABL proto-oncogene 1, non-receptor tyrosine kinase): DTC
- FYN (FYN proto-oncogene, Src family tyrosine kinase): DTC
- CLK4 (CDC like kinase 4): DTC
- MAPK10 (mitogen-activated protein kinase 10): DTC
- MAPK14 (mitogen-activated protein kinase 14): DTC
- CLK2 (CDC like kinase 2): DTC
- LRRK2 (leucine rich repeat kinase 2): DTC
- KDR (kinase insert domain receptor): inhibitor; DTC, GuideToPharmacology
- FLT1 (fms related receptor tyrosine kinase 1): DTC
- FGFR1 (fibroblast growth factor receptor 1): DTC
- NTRK2 (neurotrophic receptor tyrosine kinase 2): DTC
- DAPK3 (death associated protein kinase 3): DTC
- FLT3 (fms related receptor tyrosine kinase 3): inhibitor; ChEMBL, GuideToPharmacology
- AURKA (aurora kinase A): DTC
- ROS1 (ROS proto-oncogene 1, receptor tyrosine kinase): DTC
- CAMKK2 (calcium/calmodulin dependent protein kinase kinase 2): DTC
- LCK (LCK proto-oncogene, Src family tyrosine kinase): DTC
- RET (ret proto-oncogene): inhibitor; CIViC, ChEMBL, DTC, GuideToPharmacology
- JAK2 (Janus kinase 2): DTC
- HCK (HCK proto-oncogene, Src family tyrosine kinase): DTC
- PDGFRB (platelet derived growth factor receptor beta): DTC
- MAP4K2 (mitogen-activated protein kinase kinase kinase kinase 2): DTC
- CDK8 (cyclin dependent kinase 8): DTC
- MELK (maternal embryonic leucine zipper kinase): DTC
- LATS1 (large tumor suppressor kinase 1): inhibitor; GuideToPharmacology
- LTK (leukocyte receptor tyrosine kinase): DTC
- NTRK1 (neurotrophic receptor tyrosine kinase 1): DTC
- TYRO3 (TYRO3 protein tyrosine kinase): DTC
- CSF1R (colony stimulating factor 1 receptor): DTC
- PDGFRA (platelet derived growth factor receptor alpha): DTC

Compound: AST-487
